# sphingomyelin phosphodiesterase activity

Organism: Sus scrofa
Source: Gene Ontology annotations
Aspect: molecular function
Evidence codes: IBA biological aspect of ancestor; IEA electronic annotation

Catalysis of the reaction: H2O + sphingomyelin = ceramide + choline phosphate + H+.

Genes annotated directly (3):
- SMPD3 (sphingomyelin phosphodiesterase 3): enables, IEA; IBA
- SMPD2 (sphingomyelin phosphodiesterase 2): enables, IEA; IBA
- ENPP7 (ectonucleotide pyrophosphatase/phosphodiesterase 7): enables, IEA; IBA

Genes annotated directly: enables, IEA (4):
- SMPD1 (sphingomyelin phosphodiesterase 1)
- SMPD5 (sphingomyelin phosphodiesterase 5)
- SMPDL3A (sphingomyelin phosphodiesterase acid like 3A)
- SMPDL3B (sphingomyelin phosphodiesterase acid like 3B)

Further genes annotated to more specific terms (1):
- SMPD4 (sphingomyelin phosphodiesterase 4)

Identifier: GO:0004767
Synonyms: sphingomyelinase activity
Parent terms: is a phosphoric diester hydrolase activity; is a sphingophospholipase activity
Child terms with annotated genes: sphingomyelin phosphodiesterase D activity (1); acid sphingomyelin phosphodiesterase activity (1)
